# proteasomal protein catabolic process

Organism: Nakaseomyces glabratus CBS 138
Source: Gene Ontology annotations
Aspect: biological process
Evidence codes: IEA electronic annotation

The chemical reactions and pathways resulting in the breakdown of a protein or peptide by hydrolysis of its peptide bonds that is mediated by the proteasome.

Genes annotated directly (1):
- CAGL0H09548g: acts upstream of or within, IEA

Further genes annotated to more specific terms (19):
CAGL0A00605g, CAGL0A04807g, CAGL0D03344g, CAGL0E04752g, CAGL0F06787g, CAGL0H07315g, CAGL0I04576g, CAGL0J00605g, CAGL0J02618g, CAGL0J09108g, CAGL0K10252g, CAGL0K10494g, CAGL0L01947g, CAGL0L06578g, CAGL0L09152g, CAGL0M00528g, PUP2, RAD6, UBP3

Identifier: GO:0010498
Synonyms: proteasome-mediated protein catabolic process; proteasome-mediated protein catabolism
Parent terms: is a protein catabolic process
Child terms with annotated genes: ERAD pathway (2); proteasome-mediated ubiquitin-dependent protein catabolic process (17)
